Organism: Homo sapiens
Source: Enrichr library lncHUB lncRNA Co-Expression
Set type: genes whose expression correlates most with the named gene across public RNA-seq samples
Resource: https://amp.pharm.mssm.edu/lnchub/

Genes (100):
C6orf163 ZNF644 USP34 PIGW ZNF736 ZNF850 CACUL1 GAB4 MBD5 PHACTR2 ZNF292 ZNF460 TXNDC8 ZNF724 RBM12B MAK GNRHR GPATCH2L RNF150 CFAP54 ZNF260 ZNF91 P2RX3 WDR74 TIA1
CCDC30 WDR27 BIRC6 MAP9 SYT14 OR52D1 PIAS2 FAT3 AGO3 APLF ZNF717 ZNF790 FAM227A OR52E5 PRSS48 SKIL OR51M1 DNAH14 EBLN2 TBL1XR1 ZNF519 TNRC6B PABPC4L ELOA3P ZNF124
TAS2R50 ZNF730 ZMYM2 TAS2R31 GYPE TYW5 USP45 TAS2R13 SPATA12 CPLANE1 ARHGAP5 SLC60A2 ZMYM4 PXT1 TAS2R19 RFX3 INO80D TAS2R30 NHLRC2 POMK ANKRD61 KIF27 ZNF793 HAPSTR1 ALMS1
NKTR OR51B6 ZNF780A BAZ2B INTS6 REV3L FSIP2 ZNF81 HOOK3 ZBTB20 ZNF852 OR51I2 OTUD4 N4BP2L2 TULP4 PLEKHG1 ADAM20 DGKH GJA9 RPAP2 ZSCAN23 ADAM32 OR2B2 SMAD2 ZNF518A

Gene set: LINC01695
